colon signet ring adenocarcinoma
Rattus norvegicus, Alliance of Genome Resources disease annotations

Identifier: DOID:3033
Synonyms: colonic signet ring adenocarcinoma
Parent terms: is a colon adenocarcinoma; is a signet ring cell adenocarcinoma
Evidence codes: IEA electronic annotation

Associated genes (1):
- Runx1 (RUNX family transcription factor 1): marker via orthology, IEA based on RUNX1 (Hsa)
